Organism: Homo sapiens
Source: Harmonizome dataset HMDB Metabolites of Enzymes
Set type: metabolite
Association: protein-metabolite associations by manual literature curation
Measurement: association by literature curation

Genes (34):
- MOGAT3 (monoacylglycerol O-acyltransferase 3)
- APOE (apolipoprotein E)
- LIPF (lipase F, gastric type)
- CPT2 (carnitine palmitoyltransferase 2)
- APOB (apolipoprotein B)
- MOGAT1 (monoacylglycerol O-acyltransferase 1)
- PNPLA4 (patatin like domain 4, phospholipase and triacylglycerol lipase)
- PNLIPRP1 (pancreatic lipase related protein 1)
- PLB1 (phospholipase B1)
- PNLIPRP2 (pancreatic lipase related protein 2 (gene/pseudogene))
- CPT1B (carnitine palmitoyltransferase 1B)
- CEL (carboxyl ester lipase)
- MTTP (microsomal triglyceride transfer protein)
- MOGAT2 (monoacylglycerol O-acyltransferase 2)
- LIPC (lipase C, hepatic type)
- DGAT2 (diacylglycerol O-acyltransferase 2)
- CPT1A (carnitine palmitoyltransferase 1A)
- LPL (lipoprotein lipase)
- DGAT1 (diacylglycerol O-acyltransferase 1)
- LIPE (lipase E, hormone sensitive type)
- PNLIP (pancreatic lipase)
- APOA5 (apolipoprotein A5)
- SLC27A1 (solute carrier family 27 member 1)
- APOC3 (apolipoprotein C3)
- LIPG (lipase G, endothelial type)
- CD36 (CD36 molecule (CD36 blood group))
- P4HB (prolyl 4-hydroxylase subunit beta)
- LIPA (lipase A, lysosomal acid type)
- PNPLA3 (patatin like domain 3, 1-acylglycerol-3-phosphate O-acyltransferase)
- MGLL (monoglyceride lipase)
- APOA4 (apolipoprotein A4)
- CES1 (carboxylesterase 1)
- APOA1 (apolipoprotein A1)
- CETP (cholesteryl ester transfer protein)

Set: TG(14:1(9Z)/22:5(7Z,10Z,13Z,16Z,19Z)/20:4(8Z,11Z,14Z,17Z))
Link: http://www.hmdb.ca/metabolites/HMDB48363
